# microcephaly with or without chorioretinopathy, lymphedema, or mental retardation

Organism: Homo sapiens
Source: Alliance of Genome Resources disease annotations
Evidence codes: IAGP association of genotype and phenotype; IEA electronic annotation

A syndrome characterized by variable expression of microcephaly, ocular disorders including chorioretinopathy, congenital lymphedema of the lower limbs, and mild to moderate intellectual disability.

Associated genes (1):
- KIF11 (kinesin family member 11): implicated via orthology, IEA based on Klp61F (Dme), kif11 (Dre) | implicated, IAGP

Identifier: DOID:0060349
Synonyms: CDMMR syndrome; chorioretinal dysplasia-microcephaly-mental retardation syndrome; KIF11-RELATED CONDITION; KIF11-RELATED DISORDERS; lymphedema and retinal folds with ficrocephaly and microphthalmos; lymphedema and retinal folds with microcephaly and microphthalmos
Parent terms: is a autosomal dominant disease; is a intellectual disability; is a microcephaly; is a syndrome; is a lymphedema; is a Facies; is a Retinal Dysplasia
